# abnormal aorticopulmonary septum morphology

Organism: Mus musculus (genes given as human orthologs)
Source: Harmonizome dataset MPO Gene-Phenotype Associations
Set type: phenotype
Association: gene-phenotype associations from phenotyping studies of knockout mice
Measurement: association by various assays depending on phenotype

any structural anomaly of the spiral septum that separates the truncus arteriosus into a ventral pulmonary trunk and the dorsal aorta (Mammalian Phenotype Ontology, MP_0010650)

Genes (46):
ADAM19, ALDH1A2, ATE1, BMPR2, CC2D2A, CHRD, CITED2, DVL2, DVL3, ECE1, EDNRA, FLNA, FOXP1, FUZ, HOXA3, IFT140, IFT88, JUN, LRP1, LRP2, LTBP1, MRTFB, NDST1, NF1, NRP1,
NTF3, NXN, PARVA, PAX3, PCSK5, PCSK6, PLXND1, PNN, RDH10, RXRA, SEMA3C, SNX17, SOX11, SOX4, SSR1, TAB1, TBC1D32, TBX1, TFAP2A, VEGFA, WDPCP

Link: http://www.informatics.jax.org/searches/Phat.cgi?id=MP:0010650
